microRNA set: EPM2AIP1
Species: Homo sapiens
Database: miEAA, NPInter mature

microRNAs (18):
hsa-miR-135a-3p, hsa-miR-142-3p, hsa-miR-16-1-3p, hsa-miR-21-3p, hsa-miR-224-3p, hsa-miR-3153, hsa-miR-320b, hsa-miR-383-5p, hsa-miR-4255, hsa-miR-4314, hsa-miR-448, hsa-miR-522-3p, hsa-miR-617, hsa-miR-648, hsa-miR-7-2-3p, hsa-miR-760, hsa-miR-802, hsa-miR-92a-1-5p
